myeloproliferative neoplasm
Rattus norvegicus, Rat Genome Database disease ontology annotations

A myeloid neoplasm that is characterized by a group of slow growing blood cancers in which large numbers of abnormal red blood cells, white blood cells, or platelets grow and spread in the bone marrow and the peripheral blood.

Identifier: DOID:2226
Synonyms: chronic myeloproliferative disease; chronic myeloproliferative disorder; CMPD; CMPD, U; Myeloproliferative Neoplasms
Parent terms: is a myeloid neoplasm
Child terms with annotated genes: transient myeloproliferative syndrome (1); myeloproliferative disorder with eosinophilia (1); essential thrombocythemia (15); polycythemia vera (10)
Evidence codes: ISO sequence orthology; ISS sequence or structural similarity

Genes annotated directly (12):
- Tet2 (tet methylcytosine dioxygenase 2): ISO PMID:19564637
- Asxl1 (ASXL transcriptional regulator 1): ISS from MouseDO
- Jak2 (Janus kinase 2): ISS from MouseDO
- Pdgfrb (platelet derived growth factor receptor beta): ISO PMID:12181402; ISS from MouseDO
- Tcf3 (transcription factor 3): ISO from ClinVar PMID:25741868
- Nf1 (neurofibromin 1): ISO from ClinVar PMID:10678181
- Etv6 (ETS variant transcription factor 6): ISO PMID:12181402
- Csf3r (colony stimulating factor 3 receptor): ISO PMID:23897249
- Cux1 (cut-like homeobox 1): ISO from ClinVar PMID:25741868
- Itpkb (inositol-trisphosphate 3-kinase B): ISO from ClinVar PMID:25741868
- Ddx41 (DEAD-box helicase 41): ISO from ClinVar PMID:17576681 | susceptibility, ISO from OMIM
- Notch1 (notch receptor 1): ISO from ClinVar PMID:15472075

Further genes annotated to more specific terms (22):
Tgfb1, Gata1, Mpl, Vcam1, Epor, Fgf2, Bcl2l1, Pdgfb, Cd36, Gsr, Calr, Gstm1, Hfe, Elane, Myb, Hba-a1, Vwf, Cd40lg, Sh2b3, Hbb-b1, Thpol1, Pdgfa
